GO term: nail development
Species: Macaca mulatta
Database: Gene Ontology annotations
Description: The process whose specific outcome is the progression of a nail over time, from its formation to the mature structure. A nail is a horn-like envelope covering the outer end of a finger or toe, and consists of the nail plate, the nail matrix and the nail bed below it, and the grooves surrounding it.
Identifier: GO:0035878
Parent terms: is a animal gross anatomical part developmental process; part of limb development
Child terms with annotated genes: embryonic nail plate morphogenesis (2)
Aspect: biological process
Evidence codes: IEA electronic annotation

Genes annotated directly (2):
- ITGA6 (integrin subunit alpha 6): involved in, IEA
- ITGB4 (integrin subunit beta 4): involved in, IEA

Further genes annotated to more specific terms (2):
- PRICKLE1 (prickle planar cell polarity protein 1)
- MSX1 (msh homeobox 1)
